Gene list: PMC9279158-41588 2022 1100 MOESM3 ESM.xlsx-Supplementary Table 4-Tian BRAF Mut Up BRAF
Species: Homo sapiens
Database: Enrichr library Rummagene kinases
Study: PMC9279158
Set type: gene sets mined from supplementary tables of open-access papers
Resource: https://rummagene.com/

Genes (15):
AGR2 AHR ANXA10 DNAH2 ETV5 HOXD1 MORC4 RAB27B REG4 SLC7A11 SOX8 TFF2 TNNT1 TRIM7 ZIC5
